Disease: gastroparesis
Species: Rattus norvegicus
Database: Alliance of Genome Resources disease annotations
Description: Chronic delayed gastric emptying. Gastroparesis may be caused by motor dysfunction or paralysis of STOMACH muscles or may be associated with other systemic diseases such as DIABETES MELLITUS.
Identifier: DOID:11914
Synonyms: gastric atonia; gastric stasis; gastroparalysis; gastropareses; gastroparesis syndrome
Parent terms: is a functional gastric disease; is a stomach disease; is a Paralysis
Evidence codes: IEP expression pattern

Associated genes (1):
- Nos3 (nitric oxide synthase 3): marker, IEP PMID:29071981
